Transcription factor: TIGD2 (tigger transposable element derived 2)
Species: Homo sapiens
Database: ChEA3 tissue library, other lower GI
Content: genes co-expressed with the factor in samples of this tissue

Co-expressed genes (300):
FBXO28, BROX, CPNE3, SLC35B3, TMTC3, SLC25A40, PTBP3, TLK1, PLEKHF2, MYSM1, LTN1, SLC30A6, SLC30A9, SLC25A46, PPM1A, ZDHHC2, FHIP2A, LYPLA1, PCMTD1, PTAR1, CAPN7, TASOR, UHMK1, SMAD4, ZBTB41,
ZNF17, ZNF24, ETAA1, TRAPPC6B, MARCHF7, DCLRE1A, ZBTB11, ZNF654, CHIC1, EXOC5, TENT2, PAPOLA, USO1, CMTR2, MANEA, RCHY1, SLC35A5, ZNF181, TBC1D23, ELMOD2, DPP8, NCKAP1, IMPACT, FAM8A1, DCUN1D1,
ANKRD13C, TRAPPC13, UBA5, SCYL2, RB1, EPS15, ASB7, MFN1, PIK3C2A, SNX14, TRAPPC8, MINDY3, LEMD3, TRUB1, LYSMD3, YTHDC2, TRIM33, FBXO3, CLOCK, PPP4R3B, CERT1, ZBTB33, TBCEL, LRRC40, ALG6,
UBA3, STRN, RB1CC1, MOSPD2, STXBP3, AGL, ABHD13, ITCH, UBE2D3, ZNRF2, COPS2, GPR180, STAM2, FNBP1L, LMBR1, ZNF441, ZNF572, SNRPGP4, SNX13, GNPDA2, TNKS2, TMEM184C, GTF2A1, RCOR3, KCTD9,
TAF5, LAMTOR3, KDM1B, KLHL28, DCAF17, RNF139, ATAD1, SMARCAD1, USP33, LIN54, TBK1, PRDM10, CPEB3, SLC30A7, RNF138, NHLRC2, SOS1, YES1, GABPA, TWF1, BTBD1, MBTD1, APPL1, ZNF12, BNIP2,
FSD1L, EXOC8, PDIK1L, HAUS6, FPGT, ZBTB6, MAP3K2, TMEM135, PPP4R2, GFM2, ZNF180, ERGIC2, NEDD1, DIS3, BRWD3, BIRC2, HCFC2, ZMYM2, DIMT1, GPD2, VPS36, FBXL3, UBA6, ZFP28, CARNMT1,
LATS1, ARFIP1, SCRN3, ATF2, NAA30, FBXO11, FAM76B, CCNC, AP1G1, GUF1, MAP3K7, PDCD6IP, SAMD12, INTS2, TRMT1L, POT1, RPRD1A, LARP4, RBM27, DDHD2, LANCL1, FBXO30, CHUK, RWDD4, FAR1,
YIPF6, TMEM168, TMX3, PRKCI, SPAST, ALG10B, RC3H2, PEX3, GTF2H2C_2, SCFD1, PKN2, LMBRD2, TADA1, MIER1, UBE4A, DNAJB14, PJA2, RBAK, MTX3, ZNF770, CCNJ, ZNF25, NUDT12, ZNF146, TAS2R20,
NMD3, TMED8, GNPTAB, RBM18, TMEM33, VPS37A, PAIP1, SCOC, PIKFYVE, AFF4, TIGD7, NXT2, PRPF39, VPS54, IREB2, PAN3, DCUN1D4, CD46, ODR4, TP53INP1, CNOT6, TMED7, IBTK, DLAT, FKTN,
UBXN2B, BRAF, TMEM106B, YOD1, SOCS6, USPL1, SIRT1, EFCAB7, GPBP1, G3BP2, RRM2B, CNOT6L, RIOK2, NUP54, BCLAF1, CGGBP1, UBE3A, KRR1P1, FRS2, CRBN, STYX, KLHL7, ZMYM5, MIER3, RELCH,
MARCHF5, MFSD8, TAS2R14, POLI, FEM1C, CBR4, SPRY3, CBFB, PIGN, ACAP2, ZNF224, LIG4, VAMP7, STAG2, FMR1, BCAS2, IQCB1, PLEKHA8, MON2, MKLN1, PTPN4, GOLT1B, IPO11, SLC25A36, VAMP4,
ZBTB1, DLG1, INTS8, HACE1, PPP3CB, GTF2H1, RBM26, XPO1, FEZ2, TMEM123, ARPP19, RUFY2, BPNT2, ORMDL1, ZDHHC21, MAP4K3, LONRF1, FASTKD1, ARL5A, SOCS4, TMEM170B, SLC10A5, OSBPL11, ZDHHC17, ENPP4
